# Antrafenine Action Pathway

Organism: Homo sapiens
Source: SMPDB, Enrichment Map gene sets

Genes (29):
- AKR1C3 (aldo-keto reductase family 1 member C3)
- ALOX12 (arachidonate 12-lipoxygenase, 12S type)
- ALOX12B (arachidonate 12-lipoxygenase, 12R type)
- ALOX15 (arachidonate 15-lipoxygenase)
- ALOX15B (arachidonate 15-lipoxygenase type B)
- ALOX5 (arachidonate 5-lipoxygenase)
- CBR1 (carbonyl reductase 1)
- CYP2B6 (cytochrome P450 family 2 subfamily B member 6)
- CYP2C8 (cytochrome P450 family 2 subfamily C member 8)
- CYP2E1 (cytochrome P450 family 2 subfamily E member 1)
- CYP2J2 (cytochrome P450 family 2 subfamily J member 2)
- CYP2U1 (cytochrome P450 family 2 subfamily U member 1)
- CYP4A11 (cytochrome P450 family 4 subfamily A member 11)
- CYP4F2 (cytochrome P450 family 4 subfamily F member 2)
- CYP4F3 (cytochrome P450 family 4 subfamily F member 3)
- CYP4F8 (cytochrome P450 family 4 subfamily F member 8)
- EPHX2 (epoxide hydrolase 2)
- GGT1 (gamma-glutamyltransferase 1)
- GPX1 (glutathione peroxidase 1)
- LTA4H (leukotriene A4 hydrolase)
- LTC4S (leukotriene C4 synthase)
- PLA2G4B (phospholipase A2 group IVB)
- PRXL2B (peroxiredoxin like 2B)
- PTGDS (prostaglandin D2 synthase)
- PTGES (prostaglandin E synthase)
- PTGIS (prostaglandin I2 synthase)
- PTGS1 (prostaglandin-endoperoxide synthase 1)
- PTGS2 (prostaglandin-endoperoxide synthase 2)
- TBXAS1 (thromboxane A synthase 1)

Identifier: SMP0000693
